# VZ in dorsolateral prefrontal cortex

Organism: Homo sapiens
Source: Harmonizome dataset Allen Brain Atlas Prenatal Human Brain Tissue Gene Expression Profiles
Set type: tissue
Association: gene-tissue associations by differential expression of gene across tissues
Measurement: gene expression by microarray

High expression (1641):
RFPL4B, EMG1, OSER1, RPS6, MED28, CHCHD2, TOB2P1, PHB1, CA3, HDLBP, CERS5, DDX47, RPS6KB2, JUN, CHCHD2P6, WHRN, ZC3H14, ZNF410, LOC100129484, UNC45A, FADD, ZNF321P, FUBP3, PPIE, CCDC127,
CLK2P1, THYN1, NOSIP, EMC4, ZNF438, NSMCE2, SPHK1, SNRNP200, TEX101, INO80C, RBM22, RRP8, NSL1, PEF1, FRS2, NIT1, ANG, SPATA3, H2AC11, TRAPPC2B, CCNK, SYNE3, DAPK2, BNIP1, GPN2,
LOC649330, TJAP1, UROD, PPIL2, PRM3, ZBED8, BCL7C, ENO1, ANAPC10, H2AC15, NVL, MIX23, GLYAT, SLC39A4, RNF181, CLCA1, FES, H2AC7, DEDD, CDKN2AIP, RPA2, MPST, H2AC13, ACTN1, CRNKL1,
SF3B5, METTL25B, RBM12, ZNF143, ATG12, CASP6, LINC00307, FNTA, PDLIM2, ZNF7, BSDC1, MFAP1, ZSCAN20, TAF12, TOB2, ADAMTS6, ABT1, POLI, HMGCL, H1-4, HSCB, USP39, ANK2, CWF19L1, CYP7A1,
SMU1, KNG1, DNAJB1, CNIH4, CNPY4, NNMT, SLFN12L, MUSK, MRPL22, ZNF260, NUMA1, PRELID1P1, PPM1D, PEX10, POLR2H, HLA-H, POLR1H, VRK3, BOC, MRPL16, RFC2, LOC440181, TRIM46, XDH, SLC30A2,
AK2, ZNF337, CRB2, LOC100132356, CHMP4A, TMC1, BTF3L4, RNF139, DNAJC8, RSRP1, PPP4R3B, RAB32, NOX1, DRG2, IVD, GGT2P, CSTB, MRTO4, MRPL53, STAMBP, KLF3, CAPG, LOC100129138, SGO2, PCDHGC3,
POLR2J4, METTL22, RTF2, PSRC1, LSM7, APPBP2, ECI2, TRIR, APOM, H3C3, RBIS, TSPAN31, TMEM98, CSTF2, ZNF718, H2AC12, MPPED2, ADPRS, OSGEP, EMC6, H2AC6, CDC73, C3orf49, SARNP, IL11RA,
PDCL, H2BC11, SLC25A24, MCUB, SLC10A2, DHX15, ATF3, CNTFR, H1-2, ACVR1, SETBP1, DDX27, AMBN, RHEB, FBXL20, XRCC6, KRT7, PDIA4, SNRPCP2, CTH, EXOSC8, PRPSAP1, HADH, FAM199X, GPN1,
THAP11, ZNF511, GPATCH2L, ATOSA, MED11, H2BC15, HLA-A, NUP214, CNPY3, MOB1A, CAT, CLLU1-AS1, CCDC77, C1orf35, ZNF576, TMA7, RGPD8, INVS, KAT5, DCP1B, UNK, EEF1D, GADD45G, MMACHC, C8orf76,
TRIP10, ELP5, STOML2, COX14, MRPS22, POLR2D, CCDC9, KIF7, SHMT1, ZNF432, CDAN1, WDR19, RNU12-2P, TXN2, CCNT2, POLH, UNQ6494, POLR2C, PHLDB3, MYL12A, ZNF484, MCMBP, H1-5, CCN1, TTLL13,
WASHC2C, CHAT, NIF3L1, POLR2J, BBS4, GOLPH3, SREBF1, ARL6IP6, GPR108, EPB41L4A-AS2, PACSIN3, RUSC1-AS1, METTL17, HGF, C1QL4, FGFBP3, PCDHGA8, EGLN3, CRLF3, DCT, ISCA2, DPM3, ROM1, LIPC, HLA-F,
KLRB1, TMEM218, HCK, ZIK1, C19orf48P, KXD1, IL36R, NAALADL1, H1-3, CD72, IMMP2L, PDPR, DTWD1, NRG1, CCDC150, FHOD3, RSRC2, SNX12, SNAPIN, RCC1L, MRPL58, WDR3, LPCAT1, SMPD4, CCDC59,
RANBP3L, CHST10, P3H4, H2AB2, OGFOD2, GPX3, PCBD2, ELP4, H2AC25, THAP7, FXYD3, OGG1, MYL6, GNAI2, FGFR2, H4C6, NSUN4, FUOM, RPS19BP1, KLHDC4, PLCD1, ZNF691, TMED1, CCDC167, PPIH,
SPEN-AS1, H2AC20, ZHX2, ADAM9, LOC401098, LDB3, PMF1, MYNN, PGGT1B, UBE2H, PDE6B, TRIM9, CBX8, CENPI, LOC100129034, SIVA1, CHCHD1, S100A2, HNRNPC, EZH1, SDHD, RPL22L1, NATD1, SIN3A, COA5,
FLNB, FAM182A, IL33, SHLD1, RANBP1, LINC00313, TMEM39A, AFG2B, RIPOR3, TOMM6, IL37, DDX52, CDON, XIRP1, TIMM8B, CBR1, MAP3K14, MRM2, PDE9A, EFEMP2, CRTC2, DNAAF5, HLA-C, TP53I13, PRKAA1,
CMTR2, TMPRSS9, KBTBD12, LMNA, PRKD2, LRRC42, TENT2, RARRES2, H4C14, ZBTB25, NUP85, H4C11, WBP2, ODR4, VTI1A, TCEA2, NFKB2, NELFE, SCAMP2, C22orf15, SLC38A10, ABCD4, PSCA, STOX1, SF3A1,
FZD8, SYT11, H3C11, GEMIN4, EPHA5-AS1, CHRDL2, CREM, EFNB1, CREB5, PGK1, GALT, ACSM6, RINT1, TSLIG2, HSD17B14, IFNA4, RBMX, ACTR8, RNF114, DMRTB1, CDH20, FBXO32, CRYL1, HIRIP3, P3H2,
ACOX1, AS3MT, RAD54B, RRP7BP, H4C12, NAT9, MRPL11, QPCTL, MFAP2, COQ5, TEX44, SOX9-AS1, LAS1L, DAG1, CYSLTR2, NOTCH4, FN3KRP, OR5K1, H2AC4, FZD2, HRH4, MGARP, RBMS2, LPXN, EDARADD,
CDKAL1, NR1H3, ATRAID, DHRSX, DDB1, CREB3L4, CRYBA4, FRMD7, CCDC88B, ZNF114, RFC5, SNX8, SERPING1, LOC728637, ASB3, FNBP4, LSM2, CHKB, SREK1IP1, FAM111B, LEMD1, CDKN1B, TMEM223, GPALPP1, ING3,
USP44, PHYKPL, DNAI1, MXRA8, TKTL1, VKORC1, NEK9, ZNF875, NUP107, SLCO1B1, ATP6V1G1, CEP128, ASCC1, RPAP2, EEF1DP3, LRIG2, ORAI3, MUTYH, PRR11, RUFY1, EDRF1, LRRC18, SNRNP35, TRA2B, NDUFA2,
H2AC8, CENPV, CRISP1, TRAIP, EVA1C, PAXIP1, NHLRC2, NT5C, CROCC, SLC47A2, GSTZ1, ATF1, IFT46, EPC1, BRIX1, PLA2G2C, H2AC21, PFDN4, RLIMP3, OR10K2, BANP, SZT2, CXCR2P1, FDXR, AKAP8L,
HES6, CDCA4, HMGN1, SOX3, LOC729222, PIH1D1, PPP1CB, CNDP1, PLEKHO1, SUPT4H1, KCNJ10, MAPK7, LRRCC1, COMMD10, DPH7, CTNNA1, PARP1, HSD17B10, TEKT1, DHX40, USP25, FAF2, NUDT5, UQCC3, PHF5A,
PMAIP1, LOC100131785, RAB8A, FAS, CRKL, CELA3A, CLTRN, ELP2, LINC00301, RLBP1, STARD9, CXorf38, SMG8, PPP1R12B, RAVER1, PIBF1, PEA15, MOXD1, CARHSP1, NDUFB7, TEX9, RBM39, SPATA22, AQP5, GNLY,
STX5, GALNT16, NR1H2, RELA, GPS2, KATNA1, TPRKB, BPIFA1, PFKFB3, CTSZ, MKRN2, AKAP8, TRAF2, ZFP62, MALAT1, AGBL2, DNAJC17, APTX, BORCS5, PLCE1, WIPF3, ZFY, PLXNB2, SNRPD2, HBP1,
RPS10P7, SF3B1, JAGN1, PSPH, CYP4F35P, DCPS, LARP7, PTPN14, TPRA1, ORMDL2, MAF1, ANXA7, HKDC1, PABIR2, C1orf56, MED30, XRCC1, DNAAF19, MED29, RAB8B, HP1BP3, FAM228B, RPRD1B, LINC00852, MFAP4,
PLIN2, IFNGR1, TXNDC12, ADPGK, TMEM11, C10orf71, TRMO, OTUD7B, DDX23, QNG1, ANXA2P1, ITGB8, GLB1L, MSH2, ADAM17, LOC100147773, PCDHGB7, LOC440311, PGM2, LOC644422, ZNF207, H1-0, ARL6IP4, NAPEPLD, TAS2R10,
ZNF224, RHPN2, LCTL, MRPL21, TUBGCP4, ID4, BBIP1, PLIN3, FOLH1, UNG, YJU2, PGBD2, PPP1CC, LOC390705, ECI1, ZNF20, HNRNPR, OR5T3, NUS1, ARHGAP6, MS4A2, CCDC159, DNAJC1, CDCA8, L3HYPDH,
PRAP1, KLHL10, GPD1, ABCB4, GALM, LRGUK, LOC100132249, CIAO2A, BRAT1, PGGHG, TICAM2, RBSN, ANAPC11, FIP1L1, MED31, HOXC6, PEX11G, LOC493754, NOP53, IRAK4, MBD6, SLC25A44, GPAM, IGFLR1, MORN1,
GOLGA7, MTARC2, MYCNOS, PCSK6, PIK3R4, AMFR, SFRP2, SNORA70, TFAP2C, PRIMPOL, CPNE1, VGLL4, TTC9C, PRSS50, HDGFL2, INTS14, EFNA4, WDR35, ARIH2, ZMAT5, PAX6, IQCB1, URGCP, DDX50, UFSP2,
ADGRG6, HSPA13, LINC02901, CDO1, ORC1, SLC13A2, CHAF1B, H4C9, GGCX, DLEU1, NUBP1, C1orf141, TMSB15B, SYNRG, LAMTOR5, CDYL, MTG1, DHX35, MAGOH, SLC22A12, CRLS1, ALKBH1, FMO5, CDH2, PRKCQ,
TYW1, STGC3, AGR3, BCL2L13, HSPA1L, CCDC81, LOC729859, GCN1, PSMG2, NIPSNAP2, KDM3A, LOC126170, LAMP2, SNRPC, MAD2L2, HLA-L, MRC2, TMEM216, IL36RN, ITGB3BP, SRSF6, UBAC2-AS1, POGLUT2, TPGS2, DPF2,
SDR39U1, BBS9, OVCH1, LOC646903, MRPL17, NAT1, RBM15, NCOR1, C19orf44, LOC81691, CNN3, CHID1, NOC3L, LMAN2, PDGFD, NBR1, CWF19L2, PRDX4, PSMB8, UBE2I, CCDC102B, DDX6, ACACB, ILK, CCDC190,
CTSF, GADD45A, EQTN, ROMO1, SNX1, SOAT1, POLD3, GPKOW, GALP, MMS22L, TMEM123, PTTG1IP, TINF2, LRATD2, CLEC18A, TGDS, DDX54, BTG3, H2BC17, PAXIP1-AS2, TMEM9, RRM1, SNRPD2P1, ZNF449, RPP14,
ZNF840P, AGPAT4-IT1, MTREX, CCS, POLR3C, MAGED2, PRPF19, UCKL1, DDX59, CSF2RA, GUCY1B2, CRIPT, UBIAD1, PIGU, LTB, HSPB1, KIAA1755, CASQ1, DDX18, ADRB2, FAM74A1, N4BP2L1, BRAP, KDM5D, TGIF1,
MTTP, ZNF763, RIT1, RHOC, FRG1, MARCHF8, HDDC3, PRKAG1, DDX3Y, HJV, BRCA2, YJU2B, SPG11, DOK1, TACO1, IFFO1, C1orf226, H2AC17, STYXL1, SCNM1, PYGL, AZIN1, SIRPB1, TOMM20P4, CASP3,
MDK, FLT3LG, ZNF397, SAXO4, GLI3, RNF122, PABIR3, MAP3K20, IL17RC, MRPL27, LOC389895, HERC6, TYK2, ST7-OT3, CCDC28A, ZNF300P1, AEBP1, DNMBP, DHDDS, TGFB1I1, TOE1, REST, LZIC, ASAP1-IT1, CEP95,
ITGA2, ASAP2, TRMT112, IRF2, ZBTB3, ZNF577, SLIRP-OT1, ZNF490, ZNF480, CLN5, LRRC1, PPP1R35, DCDC2, ICE2, CYP27A1, ESCO1, GSAP, NUP133, RAE1, ZNF404, ARHGEF40, CDK5RAP2, SNRPB, OXER1, SHMT2,
LINC01205, TRIM64B, MOB3B, TMSB15A, ARMCX2, ERVW-1, RIBC2, AEBP2, CPLANE1, CCDC134, SCRN2, CHD4, CALCOCO2, H1-1, STAT5B, MPDU1, TSPAN6, LRRC37A16P, LIN9, ARFIP1, DNAH11, PAPSS2, COL4A6, LINC01558, AFG2A,
TRIM45, HORMAD2, P2RX4, UNC119B, ATAD5, CTSL3P, COPZ1, SOX2-OT, DCTPP1, FARS2, BTG1, CREB1, UHRF2, LRRC71, COQ8B, MGME1, MUC20, CLDND1, EXT2, TRAF3IP2-AS1, BCL2L14, GULP1, LOC124685, NPEPL1, H2BC14,
LRP2BP, RP2, NHLH1, WRN, THUMPD2, SHROOM3, LRIG3, HFM1, TMEM184A, DLGAP1-AS2, IDH2, ANXA2, IMPDH2, FXR1, BCAR3, SNRPG, IMPA2, NUP35, CEP152, PHB2, H2BC7, DDX17, FMNL3, TGIF2, VIM,
RNA28S5, TNFRSF12A, CKB, SSR2, HES1, BKGD, BAGE4, ATF6, LOC645166, E2F5, RECQL4, SRSF7, HEG1, ERBB2, FUBP1, CYBA, TAP1, H3C15, METAP1D, GINS1, FAM177B, TLCD5, CARD8, ERLIN1, PKNOX1,
PRKCA, DNPEP, FABP5P3, SPR, SELENBP1, UGDH, SUPV3L1, WAPL, LOC727803, CYREN, H2BC12, RNASEH2C, TMSB4Y, ARHGEF2, MTAP, ANXA6, LOC285074, S100A13, CBX2, MCM2, ALKBH3, BET1L, BIN3, TMX3, SNHG1,
LAMB2, THAP3, RLN2, MKS1, MCM4, RIOX2, RPL3, THAP7-AS1, IRF3, DDB2, H4C5, PRDM1, DNTTIP1, MIR9-2HG, COA6, RGP1, CIAO2B, LRRC75B, TEFM, FUNDC1, TCIM, SELENOH, BCKDHA, ASCC2, PRIM2,
PRMT1, TIGD6, RLF, LINC01120, COG7, KRTAP10-7, ANGPTL1, DNAH1, SLC7A9, CFAP47, MRPL43, MYLK3, SERTAD3, TTLL9, CERK, RALY, CLU, ACSS3, SPDL1, FBXL7, RFXANK, TTBK2, GOLGA8O, RIBC1, FNTB,
H4C13, CAPS, SLAIN1, EIF3I, PIK3CG, EIF4A3, TCEA1, H2BC26, HDAC1, CSTF2T, STX8, GPBP1, PPP1R8, HSPA1B, EFHC2, ANXA1, KRT10-AS1, APEX1, PRTFDC1, SUV39H2, SLC2A4, HSPB8, ARHGEF1, EFCAB3, PRDM16,
PCNX1, RPL3P2, CD69, LOC100272217, KIF22, CA5B, STX10, CENPQ, DRG1, ARIH2OS, ZZZ3, INHBB, DNAAF6, HPDL, PSMB1, H2BC13, SERPINH1, ADAM15, SSU72L6, H2BC6, CLIC1, ARK2N, TIMP2, HOMER3, CLNS1A,
C2orf76, RAD51C, HERC5, TFEB, FIS1, FAM120C, ZNF563, JMJD6, LRRC8C, MRPS17, RILPL2, NAB2, ZNF816, ECD, BMP2K, CDC34, PLEKHH3, FABP5, INTU, BTBD8, LINC00467, TRIM13, WDR86-AS1, CAB39L, DCAF16,
DPY30, TAFA3, ZNF560, HBG2, SFR1, RBM28, MDC1, CCDC125, COG4, SPDYE2B, ORC2, C12orf60, ZNF692, EED, ARAP3, CDCA7, ZNF671, OPLAH, PHF13, TRAPPC6A, IFT43, EXT1, H2BC9, LZTS2, SIGLEC11,
JRK, ANXA11, ANXA2P3, LOC389842, MROH1, LYSET, CIRBP, NAALADL2, CHI3L2, SAP30, CFAP300, SLED1, SCAF11, RPS27L, AGPAT5, MAST4, ABCC13, INIP, MIR1915HG, TFAM, ZCCHC8, GEMIN8, RPS3, ZDHHC15, SH3TC2,
SLC25A43, MCM3, S100PBP, MCEE, CD14, INPP5B, ITFG2, ABCB7, RPL17, METTL3, APOBEC3C, HMCES, SDF4, ACY1, ST7L, NOL11, FMOD, ATPAF2, H2BC3, PRSS35, C8orf82, CNMD, RBP7, BLVRB, RAB9BP1,
TIMM44, CHCHD5, FAM74A4, RNASE4, JUND, PSMA7, UMAD1, TGFB1, BGLAP, GYPC, CIB1, NBPF1, CHST9, MSRB3, PDCL3, ZNF320, RNF180, PMP22, MAPK8, LTBP1, CD52, ZNF587, SPOUT1, DNAJC15, HAUS8,
RRAS, TMEM267, TMEM131L, DARS1, LY6S-AS1, XPO1, PSIP1, COMMD1, CIRBP-AS1, H3C2, NDUFS1, FPR3, MTHFD1, H2BC8, EIF2D, SMIM7, ACTMAP, OTUB1, SEMA5B, WARS2, CA14, ATP1A1-AS1, PCNP, VPS72, WNT16,
KNSTRN, TEKT4P2, COPA, HAO2, POT1, ZNF443, CENATAC, RPP25L, LOC729915, VPS35, TOX3, SLC44A2, H2AZ1, SNAPC1, ENO3, THNSL2, RBM14, ANAPC1, H2BC10, TEP1, GPC1, OR7G1, RBM4, RPS11, ALG2,
SKIC8, PTGDR, RBBP7, ARSL, ECRG4, UBAC2, SERTAD1, PSME1, LIG1, NEDD4L, N4BP2L2, UTF1, KLF12, EIF4E2, LOC646999, BLZF1, NDUFA13, HMGN2P46, DGAT2L6, RPA1, IGF2BP3, DRAM2, GAFA1, SLC9A4, YIF1A,
RPLP0P2, TRABD2B, HLA-DMA, GPC4, SMIM20, FBXW10B, TMTC3, MCM5, PRMT5, MRPS7, TRMT2A, VMA21, H3C6, CLK4, ASAP3, STX7, WDR76, SMNDC1, ACTR5, WTAP, CYFIP1, ZNF526, GPC6, SELP, GNG5,
PPP2R1B, BCCIP, LTA4H, MAPRE1, ACRBP, TAF7, PSTPIP2, OBSL1, CLP1, TBC1D5, BST1, IFI27L2, NOX4, BAG4, HNRNPK, ITGB4, ZKSCAN3, ERLEC1, MRPL14, PIGO, NEURL2, UBE2NL, GNL2, H3C4, MAD2L1BP,
COXFA4L3, EEF1AKMT1, ACADVL, NCOR1P1, MLH1, TCTN3, POGLUT3, BMPER, MEGF10, TTPA, CCDC22, IL12A, H2BC4, KLF6, GOLPH3L, LACTB2, CENPC, MRPL54, DDX39A, RPN1, PALLD, KLC4, ZHX3, LIPG, CYP11A1,
FOXP2, HMG20B, LAMP5, GHRLOS, NAIF1, RPL13AP17, TIPIN, ACIN1, SF3B6, DET1, ACP1, ASH2L, DEFA4, PBXIP1, TTLL5, LINC02249, FOXN4, GEM, UBE2L3, SULT1C4, MFGE8, SEMA3B, DNAAF2, PHYHD1, MVB12A,
ARL2BP, TXNDC15, GSTK1, FLNA, MED8, SP8, ARHGEF19, TMEM101, UBA7, INPPL1, YME1L1, H3C1, SFRP1, IPO11, STAM2, INTS6L, PECR, EHF, TMEM25, FUT5, SRSF10, MIR9-1HG, ZNF33A, EFS, HAUS5,
MRPS5, LIX1L, SUGT1P4-STRA6LP-CCDC180, SOX9, CTAGE11P, NAGA, CBR3, RPS7, LBR, PREB, H1-10, ZBED3, APOL4, PEX2, COA1, RBM12B, PLAC8, DPM1, CALHM2, CEACAM22P, DTYMK, DDR1, METTL1, CDK4, TAGLN2,
FAM76B, SGMS2, FGGY, GATM, ACTR1B, UBR2, ADSL, PUDP, CHTOP, AKR7A3, ATAD2, TRIM21, RPN2, CD2AP, GAL3ST2, CHCT1, HEATR5A, SLC27A1, TRIP11, TMPRSS5, PLEKHF2, ARRDC3, H2AC19, NCAPD3, C12orf43,
MICB, EPHX2, SFI1, INSIG2, MCMDC2, NR2C1, FBXW12, POLD1, ACP6, CRYAB, TRMT112P6, ATP6V0A2, NUDT1, NHSL2, BPNT1, ING4, CLECL1, APBB2, ACADSB, EZR, GSTM5, GPR183, KHDRBS1, VCAN, EOMES,
EPHA2, RTCB, FBXO8, FANCG, PEX19, KBTBD3, SLC39A2, CWC25, GSTM2, MRPL55, DDAH2, NFE2L2, RHPN1-AS1, PDIA5, QARS, LOC100240735, SCARNA17, AKR7L, MGAT4D, GSTM2P1, PGAP3, GRHPR, CELF2, PCGF5, MMP14,
CNTLN, PPARA, EIF3G, TPP1, ZNF704, IKBKB, ENY2, ZC3H10, FAXDC2, NOP9, ATP10D, MAT2B, IRAK1BP1, LOC150776, ERCC6, CENPH, TAF8, SALL1, PLBD1, GTF3C5, SDCBP, USP4, PDE6H, TMTC2, PRPF31,
HEMK2, ORAI1, CCDC89, FAM117A, SGK3, HSPBAP1, S1PR1, CD44, ELL3, EPCIP-AS1, PAIP2, BLOC1S1, POLDIP3, CDC14A, EEF1AKMT3, NUDT21, CFI, SEPTIN10, PPT1, CCDC102A, SMC5, GJC1, SERPINB4, MYB, RNF130,
TMPO, SENP8, VSIG10, SZRD1, PET100, RBMXL3, TK1, NUP205, NOTCH2, EIF3IP1, TBL3, RPL17P50, CHST14, CYB5R5, MMP7, VNN1
